PMC4061161 F1
Homo sapiens, Enrichr library PFOCR Pathways 2023

Study: PMC4061161
Set type: genes read from a pathway figure of a published paper
Resource: https://pfocr.wikipathways.org/

Genes (9):
- CRK (CRK proto-oncogene, adaptor protein)
- CRKL (CRK like proto-oncogene, adaptor protein)
- GAB1 (GRB2 associated binding protein 1)
- GRB2 (growth factor receptor bound protein 2)
- HGF (hepatocyte growth factor)
- MET (MET proto-oncogene, receptor tyrosine kinase)
- MTOR (mechanistic target of rapamycin kinase)
- SRC (SRC proto-oncogene, non-receptor tyrosine kinase)
- STAT3 (signal transducer and activator of transcription 3)
